Relations of Homo sapiens DAZ1 in curated interaction databases, through Pathway Commons

DAZ1 interacts with ATF2 (BIND) [PMID 15546613]; BOLL (IntAct/BioGRID/HPRD) [PMID 11390979, 12511597]; DAZAP1 (IntAct/BioGRID/HPRD) [PMID 10857750]; DAZAP2 (IntAct/BioGRID/HPRD) [PMID 10857750]; DAZL (IntAct/BioGRID/HPRD) [PMID 10857750, 10903443, 12511597]; DYNLL1 (HPRD) [PMID 16946704]; DZIP1 (IntAct/BioGRID/HPRD) [PMID 12511597, 15081113]; DZIP1L (BioGRID) [PMID 12511597]; DZIP3 (IntAct/BioGRID) [PMID 12511597]; JUN (BIND) [PMID 15546613]; OLFM4 (HPRD) [PMID 12511597]; PUM2 (BIND/IntAct/BioGRID/HPRD) [PMID 12511597]; QKI (IntAct/BioGRID) [PMID 12511597].